# SW1116

Organism: Homo sapiens
Source: Enrichr library DepMap CRISPR GeneDependency CellLines 2023
Set type: genes whose CRISPR knockout reduces the fitness of a cancer cell line
Resource: https://depmap.org/

Genes (419):
AARS2 ABHD17A ACACA ACTR5 ADAT3 ADSS2 AGAP9 AHNAK AIFM1 ALDOC ALG10B ALX3 ANKRD11 ANKRD49 APH1A AQP12B ARF1 ARF6 ARHGEF7 ARPC2 ASCC3 ATMIN ATP5MG ATXN10 AURKAIP1
B3GAT3 BBLN BET1 BIRC6 BLTP2 BRAF BRK1 BTAF1 C18ORF21 C9orf78 CA5A CAD CADM4 CAMLG CAND1 CAPRIN1 CASC3 CBLL1 CCDC137 CCDC144A CCDC51 CCNC CD151 CD276 CDCA3
CDH1 CDK13 CDK6 CDK8 CEND1 CENPP CEP131 CEP350 CFDP1 CHCHD10 CHMP1A CIT CKS2 CLCC1 CNN2 CNTNAP3 COASY COL1A1 COPS9 COX6B1 COXFA4 CRAMP1 CRK CROCC CSDE1
CSPG4 CTAGE9 CTBP2 CTC1 CTDSP1 CTNNBIP1 CTNND1 CWC25 CYFIP1 DDX28 DIAPH1 DLST DNAJA1 DNAJB6 DNAJC7 DPH1 DPH2 DPM2 DPM3 DPY19L2 DRAP1 DUXA E2F1 EDC4 EEF1D
EFR3A EGFR EGR2 EHMT2 EIF5AL1 ENDOG ENO1 EPC2 EPOP ERBB2 ERCC6L ESRRA EXOC2 EXOC8 EXT1 EXTL3 FAM50A FARS2 FASN FBXO11 FCHO2 FERMT1 FIG4 FLII FOSL1
FOXO3 FPGS FXYD5 GAB1 GADD45GIP1 GART GCN1 GET1 GFM1 GJA3 GMNN GNPNAT1 GOLGA6B GOLGA6D GOLGA8N GOLGA8R GRK2 GSDMA H2AC25 H3-4 H3C11 HAP1 HCN2 HEXIM1 HIC2
HIGD2A HNF1A HNF1B HNRNPA1 HNRNPA1L2 HNRNPF HSBP1 HSD17B10 HSF1 ID2 IGF2BP2 IGLON5 ILK IMPDH2 INS INTS10 INTS13 INTS14 INTS15 IQGAP1 IRF2BP2 IST1 JMJD6 JUNB JUP
KAT2A KCTD10 KDM1A KDM5C KDM8 KEAP1 KIDINS220 KIF14 KIFBP KLF5 KLF6 KLHL11 KRABD5 KRAS KRT18 KRT31 KRTAP10-1 KRTAP5-1 KRTAP5-3 KRTAP9-6 LAGE3 LARS2 LCE1B LENG1 LENG8
LGALS9B LIG1 LPA LRRC37A2 LSM12 LSM14A MAEA MAF1 MAP3K2 MAPK1 MAPK7 MCMBP MED10 MED16 MED23 MED24 MED25 MEN1 MGAT1 MPRIP MRPL11 MRPL12 MRPL14 MRPL15 MRPL16
MRPL23 MRPL24 MRPL28 MRPL47 MRPL58 MRPL9 MRPS18B MRPS18C MRPS2 MRPS25 MRPS31 MRPS35 MSL1 MTF1 MTFMT MTHFD1 MXRA7 MYB MYBL2 NACA2 NAMPT NASP NCKAP1 NCOA4 NCSTN
NDUFV1 NFRKB NIBAN2 NKAPD1 NSMCE1 NSMCE2 NSMCE4A NUP37 NXT1 OR8A1 ORC3 OST4 PCM1 PCNT PCNX3 PDCD6 PDCD6IP PDCL3 PDLIM7 PFAS PGM3 PHF12 PIAS1 PIK3CA PLEC
PMM2 PNISR PNKP POLR1G POLR3D POM121 POT1 PPA2 PPP6C PQBP1 PRAMEF18 PRAMEF20 PRCC PRKACA PRKRIP1 PRORP PSENEN PSMG1 PTCD1 PTDSS1 PTK2 PTP4A2 PTTG1 PXN QRSL1
RAB10 RAB11A RAB35 RAB6A RAB7A RABIF RAF1 RAPGEFL1 RARS2 RBM12 RFK RGP1 RHBDF1 RHOF RPRD2 RSAD1 RSRC2 RTRAF RTTN SACK1H SDHA SDHB SEPHS1 SETDB1 SHC1
SHOC2 SLC25A5 SLC3A2 SNRNP48 SNRPA SOS1 SOX9 SPATA31A7 SPECC1L SPTLC2 SPTSSA SRRM2 SSBP1 SSR2 STARD7 STIP1 STN1 STT3A STX4 STXBP3 SUZ12 TADA3 TAF1D TAFAZZIN TBL1XR1
TCERG1 TCF7L2 TEDC1 TEFM TEN1 TENT4B TEX44 TFAP4 TFPT THAP5 THOC6 TIPRL TMEM201 TOR2A TOX4 TPRKB TRAF7 TRAPPC2L TRIP13 TRIR TRMT10C TSC1 TSC2 TSC22D2 TTC7A
TUBB4B TUBD1 TUFM UBA5 UBA6 UBAP2L UBE2H UBE2V1 UBE2Z UBR5 UFC1 UFL1 UFM1 UGP2 UMPS USB1 USE1 UTP14A VAC14 VEZT VPS16 VPS4A VPS4B VTA1 VTI1B
WARS2 WASF2 WDR26 WDR44 WDR48 XPR1 YAP1 ZBTB7A ZC3H10 ZC3H13 ZC3H3 ZCCHC7 ZFC3H1 ZMYM2 ZMYND8 ZNF236 ZNF593 ZNF91 ZNHIT1
